Organism: Saccharomyces cerevisiae S288C
Source: Alliance of Genome Resources disease annotations
Evidence codes: IEA electronic annotation

Associated genes (2):
- HMX1 (Hmx1p): marker via orthology, IEA based on Hmox1 (Rno)
- YHB1 (flavohemoglobin): marker via orthology, IEA based on Ngb (Rno)

Disease: retinal ischemia
An ischemia that is characterized by restriction in blood supply to the retina.
Identifier: DOID:12510
Parent terms: is a retinal vascular disease; is a ischemia
